GO term: isoprenoid biosynthetic process
Species: Bos taurus
Database: Gene Ontology annotations
Description: The chemical reactions and pathways resulting in the formation of an isoprenoid compound, isoprene (2-methylbuta-1,3-diene) or compounds containing or derived from linked isoprene (3-methyl-2-butenylene) residues.
Identifier: GO:0008299
Synonyms: isoprenoid anabolism; isoprenoid biosynthesis; isoprenoid formation; isoprenoid synthesis
Parent terms: is a isoprenoid metabolic process; is a lipid biosynthetic process
Child terms with annotated genes: isopentenyl diphosphate biosynthetic process (5); polyprenol biosynthetic process (1); terpenoid biosynthetic process (16)
Aspect: biological process
Evidence codes: IBA biological aspect of ancestor; IEA electronic annotation; ISS sequence or structural similarity

Genes annotated directly (3):
- GGPS1 (geranylgeranyl diphosphate synthase 1): involved in, IEA; IBA
- HMGCR (3-hydroxy-3-methylglutaryl-CoA reductase): involved in, IEA; IBA
- MVD (mevalonate diphosphate decarboxylase): involved in, IEA; ISS

Genes annotated directly: involved in, IEA (9):
COQ2, CRPPA, FDPS, HMGCS1, HMGCS2, IDI1, MVK, PDSS1, PDSS2

Further genes annotated to more specific terms (13):
- DHRS9 (dehydrogenase/reductase 9)
- DHRS3 (dehydrogenase/reductase 3)
- DPM2 (dolichyl-phosphate mannosyltransferase subunit 2, regulatory)
- DHDDS (dehydrodolichyl diphosphate synthase subunit)
- ALDH1A3 (aldehyde dehydrogenase 1 family member A3)
- RPE65 (retinoid isomerohydrolase RPE65)
- DPM3 (dolichyl-phosphate mannosyltransferase subunit 3, regulatory)
- PMVK (phosphomevalonate kinase)
- LSS (lanosterol synthase)
- RBP1 (retinol binding protein 1)
- ALDH1A1 (aldehyde dehydrogenase 1 family member A1)
- DPM1 (dolichyl-phosphate mannosyltransferase subunit 1, catalytic)
- ALDH1A2 (aldehyde dehydrogenase 1 family member A2)
